microRNA set: RAPGEF6
Species: Homo sapiens
Database: miEAA, miRTarBase mature

microRNAs (19):
- hsa-miR-4267
- hsa-miR-629-3p
- hsa-miR-6736-3p
- hsa-miR-188-3p
- hsa-miR-130b-5p
- hsa-miR-6867-3p
- hsa-miR-4698
- hsa-miR-4713-5p
- hsa-miR-21-5p
- hsa-miR-532-3p
- hsa-miR-940
- hsa-miR-877-3p
- hsa-miR-2116-3p
- hsa-miR-4268
- hsa-miR-150-5p
- hsa-miR-6881-3p
- hsa-miR-19b-3p
- hsa-miR-19a-3p
- hsa-miR-766-3p
